Small midface
Homo sapiens, DisGeNET, all sources

UMLS: C2673410
Class: Finding

Score 0.1 to 0.3 (23):
COL2A1, FBN1, FGF14, FGFR2, HNRNPK, KMT2A, NFIX, NPR2, RAD51, RAF1, BRPF1, PIGQ, TRIP11, CUL7, AMMECR1, SF3B4, SETBP1, MAGEL2, KLHL7, NSD1, EHMT1, KLC4, NACC1
